Organism: Caenorhabditis elegans
Source: Alliance of Genome Resources disease annotations
Evidence codes: IEA electronic annotation

Associated genes (3):
- daf-41 (Co-chaperone protein daf-41): marker via orthology, IEA based on PTGES3 (Hsa)
- rme-2 (EGF-like domain-containing protein): implicated via orthology, IEA based on EGF (Hsa)
- agt-1 (Methylated-DNA--protein-cysteine methyltransferase): implicated via orthology, IEA based on MGMT (Hsa)

Disease: oligodendroglioma
A relatively slow-growing glioma that is derived from oligodendrocytes and tends to occur in the cerebral hemispheres, thalamus, or lateral ventricle. They may present at any age, but are most frequent in the third to fifth decades, with an earlier incidence peak in the first decade. Histologically, these tumors are encapsulated, relatively avascular, and tend to form cysts and microcalcifications. Neoplastic cells tend to have small round nuclei surrounded by unstained nuclei. The tumors may vary from well-differentiated to highly anaplastic forms. (From DeVita et al., Cancer: Principles and Practice of Oncology, 5th ed, p2052; Adams et al., Principles of Neurology, 6th ed, p655)
Identifier: DOID:3181
Synonyms: oligodendroblastoma; oligodendroblastomas; oligodendroglial neoplasm; oligodendroglial tumor; oligodendrogliomas; well differentiated oligodendroglioma
Parent terms: is a high grade glioma
